# regulation of extrinsic apoptotic signaling pathway

Organism: Rattus norvegicus
Source: Gene Ontology annotations
Aspect: biological process
Evidence codes: IEA electronic annotation; ISO sequence orthology

Any process that modulates the frequency, rate or extent of extrinsic apoptotic signaling pathway.

Genes annotated directly (6):
- Acsl5 (acyl-CoA synthetase long-chain family member 5): involved in, ISO
- Madd (MAP-kinase activating death domain): involved in, ISO
- Dbh (dopamine beta-hydroxylase): acts upstream of or within, ISO
- Deptor (DEP domain containing MTOR-interacting protein): involved in, ISO
- Traf1 (TNF receptor-associated factor 1): involved in, IEA; ISO
- Ptprc (protein tyrosine phosphatase, receptor type, C): acts upstream of or within, ISO

Further genes annotated to more specific terms (174):
Acvr1, Agap2, Agt, Agtr2, App, Ar, Arhgef2, Atf3, Bax, Bcl10, Bcl2, Bcl2l1, Bcl2l10, Bcl2l14, Bid, Birc6, Bmp4, Bmpr1b, Brca1, Casp8, Cav1, Cd40lg, Cflar, Col2a1, Csf2,
Ctnna1, Cttn, Cx3cl1, Cx3cr1, Cyld, Dab2, Dapk1, Dapk3, Ddx3x, Dedd2, Eya1, Fadd, Faf1, Faim, Faim2, Faslg, Fcmr, Fem1b, Fga, Fgb, Fgf10, Fgfr1, Fgg, Fyn, G0s2,
Gas1, Gata1, Gclc, Gclm, Gdnf, Gfral, Gper1, Gpx1, Grina, Gsk3b, Gstp1, Hgf, Hmgb2, Hmgb2l1, Hmgb2l2, Hmox1, Hspa1a, Hspa1b, Htra2, Htt, Hyal2, Icam1, Igf1, Il19, Il1b,
Il4, Il7, Inhba, Itga6, Itgav, Itm2c, Itprip, Jak3, Klf4, Lgals3, Lmna, Lta, Ltbr, Mal, Map2k5, Mapk7, Mcl1, Mir142, Mir199a2, Mir221, Mir222, Nf1, Nol3, Nrg1, Nrp1,
Pak2, Pak5, Park7, Pdia3, Pea15, Peli3, Pf4, Phip, Pmaip1, Pml, Ppp1ca, Ppp2ca, Ppp2r1a, Ppp2r1b, Prdx2, Psen2, Psme3, Pycard, Raf1, Rb1cc1, Rbck1, Rela, Ret, Rffl, Ripk1,
Rnf34, Rps6kb1, Runx3, Scg2, Serpine1, Sfrp1, Sfrp2, Sgk3, Sgms1, Sh3rf1, Siah2, Siglec1, Skil, Snai2, Sp100, Src, Srpx, Stk3, Stk4, Stradb, Stx4, Tert, Tgfb2, Tgfbr1, Thbs1,
Tlr4, Tlr6, Tmbim1, Tmc8, Tnf, Tnfaip3, Tnfrsf12a, Tnfrsf22, Tnfrsf4, Tnfsf10, Tnfsf11, Tnfsf12, Tnfsf14, Tnfsf15, Traf2, Trps1, Unc5b, Vegfa, Wdr35, Wwox, Yap1, Ybx3, Zmynd11, Zswim2

Identifier: GO:2001236
Synonyms: regulation of extrinsic apoptotic signalling pathway
Parent terms: is a regulation of apoptotic signaling pathway
Regulates: regulates extrinsic apoptotic signaling pathway
Child terms with annotated genes: regulation of extrinsic apoptotic signaling pathway via death domain receptors (54); negative regulation of extrinsic apoptotic signaling pathway (106); positive regulation of extrinsic apoptotic signaling pathway (69); regulation of extrinsic apoptotic signaling pathway in absence of ligand (47)
